GATD1 (Homo sapiens): relations recorded in curated interaction databases

GATD1 interacts with ANKRD40 (IntAct/BioGRID) [PMID 28514442, 33961781]; APEX1 (BioGRID) [PMID 28986522]; APP (BioGRID) [PMID 21832049]; BCAR1 (BioGRID) [PMID 33001583]; BRIP1 (IntAct/BioGRID) [PMID 28514442, 33961781]; C5orf34 (IntAct/BioGRID) [PMID 28514442, 33961781]; CARTPT (BioGRID) [PMID 33961781]; CCDC85A (BioGRID) [PMID 33961781]; CCT2 (IntAct/BioGRID) [PMID 28514442]; CCT4 (IntAct/BioGRID) [PMID 28514442, 33961781]; CLEC16A (BioGRID) [PMID 36538041]; DTL (IntAct/BioGRID) [PMID 28514442]; DUSP19 (BioGRID) [PMID 27432908]; EDRF1 (IntAct/BioGRID) [PMID 28514442, 33961781]; ELP6 (IntAct/BioGRID) [PMID 28514442, 33961781]; ESPL1 (IntAct/BioGRID) [PMID 28514442, 33961781]; FERRY3 (BioGRID) [PMID 33961781]; FMN2 (IntAct/BioGRID) [PMID 28514442, 33961781]; GEMIN5 (IntAct/BioGRID) [PMID 28514442, 33961781]; GNB1L (IntAct/BioGRID) [PMID 28514442, 33961781]; HPS5 (IntAct/BioGRID) [PMID 28514442, 33961781]; HTRA2 (IntAct/BioGRID) [PMID 31617661]; IFT122 (IntAct/BioGRID) [PMID 28514442, 33961781]; IL6R (BioGRID) [PMID 33961781]; IMMP1L (IntAct/BioGRID) [PMID 31617661].
GATD1 interacts with IMMP2L (IntAct/BioGRID) [PMID 31617661]; ITSN1 (IntAct/BioGRID) [PMID 28514442, 33961781]; KHDRBS2 (BioGRID) [PMID 33961781]; KIF1A (IntAct/BioGRID) [PMID 28514442]; LINC01588 (BioGRID) [PMID 33961781]; LSS (IntAct/BioGRID) [PMID 28514442]; MKS1 (IntAct/BioGRID) [PMID 28514442, 33961781]; MYO9A (BioGRID) [PMID 33961781]; PAK5 (IntAct/BioGRID) [PMID 28514442]; PER1 (IntAct/BioGRID) [PMID 28514442, 33961781]; PHF1 (BioGRID) [PMID 33961781]; PI4K2B (IntAct/BioGRID) [PMID 28514442, 33961781]; PLA2G2D (BioGRID) [PMID 33961781]; PLP1 (IntAct/BioGRID) [PMID 28514442]; PPM1A (IntAct/BioGRID) [PMID 28514442, 33961781]; PPP1R21 (IntAct/BioGRID) [PMID 26496610]; PPP2R5D (IntAct/BioGRID) [PMID 28514442, 33961781]; PRAME (IntAct/BioGRID) [PMID 28514442, 33961781]; PREPL (IntAct/BioGRID) [PMID 28514442, 33961781]; PRR14L (BioGRID) [PMID 33961781]; PRSS23 (IntAct/BioGRID/HPRD) [PMID 16169070]; RPS27A (BioGRID) [PMID 33961781]; RTEL1 (IntAct/BioGRID) [PMID 28514442, 33961781]; SHPK (IntAct/BioGRID) [PMID 28514442, 33961781]; SMG8 (IntAct/BioGRID) [PMID 28514442, 33961781].
GATD1 interacts with TAFA3 (IntAct/BioGRID) [PMID 28514442, 33961781]; TCP10L (BioGRID) [PMID 33961781]; TPRKB (IntAct/BioGRID) [PMID 28514442]; TRIB3 (BioGRID) [PMID 26186194, 33961781]; TRIM65 (IntAct/BioGRID) [PMID 28514442, 33961781]; TUBA1A (IntAct/BioGRID) [PMID 28514442]; TUBA4A (IntAct/BioGRID) [PMID 28514442, 33961781]; TUBB3 (IntAct/BioGRID) [PMID 28514442]; TUBB8 (IntAct/BioGRID) [PMID 28514442, 33961781]; UBA52 (BioGRID) [PMID 33961781]; UBB (BioGRID) [PMID 33961781]; UBC (BioGRID) [PMID 33961781]; USP54 (IntAct/BioGRID) [PMID 28514442, 33961781]; ZFP1 (BioGRID) [PMID 33961781]; ZMYM2 (IntAct/BioGRID) [PMID 28514442]; ZNF414 (IntAct/BioGRID) [PMID 28514442].
GATD1 is in a complex with CRYZL1 (IntAct) [PMID 14681455, 37267905, 37267906]; FERRY3 (IntAct) [PMID 14681455, 37267905, 37267906]; PPP1R21 (IntAct) [PMID 14681455, 37267905, 37267906]; TBCK (IntAct) [PMID 14681455, 37267905, 37267906].